Organism: Caenorhabditis elegans
Source: WormEnrichr library GO Biological Process AutoRIF Predicted zscore
Set type: genes predicted for the term from their co-expression with genes already linked to it

Genes (200):
aap-1, ama-1, apc-17, apr-1, atl-1, atm-1, attf-3, B0511.12, bltp-2, bris-1, C32D5.10, C50F2.2, cam-1, cand-1, cbp-1, cdh-4, ced-5, ceh-44, cfp-1, cip-2A, clr-1, cls-2, cls-3, cmtr-1, cnk-1,
cpt-1, D1044.6, daf-1, daf-2, daf-4, dcap-2, depd-5, dgk-4, dhhc-8, dip-2, dock-11, dpy-21, dpy-28, eel-1, efk-1, egl-27, F09E5.10, F09E5.12, F23H11.2, F25B4.3, F26F2.7, F41H10.3, F54B3.1, F56C9.10, fhip-1,
fnip-2, fzr-1, gei-17, gei-8, gex-3, gldi-3, hecd-1, him-1, hmp-2, hpo-11, hpo-39, hrpu-1, ikke-1, ints-2, jac-1, jmjd-2, jmjd-4, K10C3.4, kin-18, kin-4, lat-1, let-363, let-526, let-711, let-765,
lex-1, lin-13, lin-36, lin-49, lin-59, lin-7, lrp-2, lst-6, M01B12.4, M03D4.5, maco-1, magi-1, mask-1, mcd-1, mdt-17, mel-28, mep-1, met-2, mig-38, mml-1, mnk-1, mrck-1, mtm-10, mtm-3, mtm-6,
nhl-2, nhr-20, nhr-71, npp-10, npp-3, npp-6, npr-14, nra-1, nte-1, nurf-1, osm-3, pcf-11, pde-2, phka-1, phkb-1, picd-1, pis-1, plx-1, pmr-1, pole-1, pqe-1, pqn-65, pqn-87, prp-8, ptp-3,
rabx-5, rbc-2, rbr-2, rig-4, rin-1, rpi-2, rrf-3, sax-2, sax-7, scc-2, scc-3, sdc-3, sea-2, sel-2, set-16, skn-1, sma-9, smc-3, smc-4, smk-1, snf-6, snpc-1.4, snrp-200, srgp-1, ssl-1,
sur-2, T04C9.1, T07F8.1, T16G12.6, T24B8.7, T28B11.1, taf-1, tbc-20, tbc-9, ten-1, tftc-1, tlk-1, tmem-131, tol-1, tra-2, trpp-9, trr-1, ttc-17, ttc-7, ubr-5, unc-16, unc-26, unc-33, unc-40, unc-71,
unc-73, vab-1, vps-11, vps-15, vps-50, vps-51, wdfy-3, wnk-1, xpo-1, Y39G10AR.11, Y47H9C.9, Y48G1C.8, Y50D7A.8, Y57G11C.18, Y60A3A.11, Y71F9B.6, Y75B8A.19, Y79H2A.3, zer-1, zfp-1, ZK524.4, ZK688.5, znf-236, zoo-1, zyg-9

Gene list: proteasomal protein catabolic process (GO:0010498)
